Organism: Homo sapiens
Source: Harmonizome dataset DisGeNET Gene-Disease Associations
Set type: disease
Association: gene-disease associations curated from genetic association studies
Measurement: genetic association by data aggregation from genome-wide association and other genetic association studies

Genes (14):
BCAS3 ICAM1 SMUG1 GADL1 AZIN2 ACVRL1 AQP4 ENG TNF MYD88 IL1B CCL2 MAVS TLR4

Gene set: Brain Abscess
A collection of pus, immune cells, and other material in the brain. (Human Phenotype Ontology, HP_0030049)
Link: https://www.disgenet.org/browser/0/1/0/C0006105
